Tolbutamide
Homo sapiens, Harmonizome dataset DrugBank Drug Targets

An N-sulfonylurea that consists of 1-butylurea having a tosyl group attached at the 3-position. (Chemical Entities of Biological Interest Ontology, CHEBI_27999)

Link: http://www.drugbank.ca/drugs/DB01124
Set type: drug
Association: protein-drug associations by manual literature curation
Measurement: association by literature curation

Genes (8):
ABCC8 CYP2C18 KCNJ1 SLC15A1 SLC15A2 SLC22A6 SLCO1A2 SLCO2B1
